alpha-N-acetylneuraminate alpha-2,8-sialyltransferase activity (GO:0003828)
Homo sapiens, miEAA, GO Annotations indirect mature

microRNAs (53):
- hsa-miR-1257
- hsa-miR-129-5p
- hsa-miR-135a-5p
- hsa-miR-181c-5p
- hsa-miR-2276-5p
- hsa-miR-26a-5p
- hsa-miR-26b-5p
- hsa-miR-3136-5p
- hsa-miR-3140-3p
- hsa-miR-3147
- hsa-miR-3163
- hsa-miR-3176
- hsa-miR-335-5p
- hsa-miR-3672
- hsa-miR-3680-3p
- hsa-miR-3922-3p
- hsa-miR-4257
- hsa-miR-4273
- hsa-miR-4425
- hsa-miR-4439
- hsa-miR-4469
- hsa-miR-4487
- hsa-miR-450b-5p
- hsa-miR-4524a-3p
- hsa-miR-4659a-5p
- hsa-miR-4659b-5p
- hsa-miR-4668-3p
- hsa-miR-4677-5p
- hsa-miR-4709-3p
- hsa-miR-4776-3p
- hsa-miR-4778-3p
- hsa-miR-487a-5p
- hsa-miR-487b-5p
- hsa-miR-507
- hsa-miR-520g-3p
- hsa-miR-520h
- hsa-miR-548az-5p
- hsa-miR-548t-5p
- hsa-miR-557
- hsa-miR-5584-5p
- hsa-miR-5590-5p
- hsa-miR-5701
- hsa-miR-595
- hsa-miR-642a-5p
- hsa-miR-664a-3p
- hsa-miR-6739-3p
- hsa-miR-6847-5p
- hsa-miR-6864-3p
- hsa-miR-6873-5p
- hsa-miR-6892-3p
- hsa-miR-7156-5p
- hsa-miR-8485
- hsa-miR-943
